# Autosomal recessive intermediate Charcot-Marie-Tooth disease type A

Organism: Homo sapiens
Source: Orphanet rare diseases and associated genes

A subtype of autosomal recessive intermediate Charcot-Marie-Tooth (CMT) disease characterized by severe, early childhood-onset CMT neuropathy with prominent pes equinovarus deformity and impairment of hand muscles. Nerve conduction velocities usually range between 25-35 m/s and both axonal and demyelinating changes are observed on peripheral nerve pathology.

Associated genes (1):
- GDAP1 (ganglioside induced differentiation associated protein 1): disease-causing germline mutation(s), PMID:12566285 PMID:12499475

Identifier: ORPHA:217055
Parent terms: is a Autosomal recessive intermediate Charcot-Marie-Tooth disease
